Set: decreased somatotroph cell number
Species: Mus musculus (genes given as human orthologs)
Database: Harmonizome dataset MPO Gene-Phenotype Associations
Description: reduced number of an acidophilic cell of the anterior pituitary that produces growth hormone, somatotropin (Mammalian Phenotype Ontology, MP_0008329)
Link: http://www.informatics.jax.org/searches/Phat.cgi?id=MP:0008329
Set type: phenotype
Association: gene-phenotype associations from phenotyping studies of knockout mice
Measurement: association by various assays depending on phenotype

Genes (16):
- INSM1 (INSM transcriptional repressor 1)
- EGR1 (early growth response 1)
- CSHL1 (chorionic somatomammotropin hormone like 1)
- DRD2 (dopamine receptor D2)
- GHRHR (growth hormone releasing hormone receptor)
- SOX2 (SRY-box transcription factor 2)
- PAX8 (paired box 8)
- PITX2 (paired like homeodomain 2)
- PROP1 (PROP paired-like homeobox 1)
- POU1F1 (POU class 1 homeobox 1)
- GSX1 (GS homeobox 1)
- WNT4 (Wnt family member 4)
- SMPD3 (sphingomyelin phosphodiesterase 3)
- SLC6A3 (solute carrier family 6 member 3)
- LHX3 (LIM homeobox 3)
- CGA (glycoprotein hormones, alpha polypeptide)
